# quinone reductase (NADPH) activity

Organism: Xenopus tropicalis
Source: Gene Ontology annotations
Aspect: molecular function
Evidence codes: IBA biological aspect of ancestor; IEA electronic annotation

Catalysis of the reaction: 2 a quinone + NADPH + H+ = 2 a 1,4-benzosemiquinone + NADP+.

Genes annotated directly (2):
- cryz (crystallin zeta): enables, IEA; IBA
- tp53i3 (tumor protein p53 inducible protein 3): enables, IBA

Identifier: GO:0003960
Synonyms: NADPH:quinone reductase activity
Parent terms: is a NADPH dehydrogenase activity; is a oxidoreductase activity, acting on NAD(P)H, quinone or similar compound as acceptor
